# Uterine Corpus Serous Adenocarcinoma

Organism: Homo sapiens
Source: miEAA, HMDD precursor

microRNAs (1):
- hsa-mir-21
